Purine biosynthesis
Homo sapiens, Human Protein Atlas

Genes (12):
- ADSL (adenylosuccinate lyase)
- ADSS1 (adenylosuccinate synthase 1)
- ADSS2 (adenylosuccinate synthase 2)
- ATIC (5-aminoimidazole-4-carboxamide ribonucleotide formyltransferase/IMP cyclohydrolase)
- GART (phosphoribosylglycinamide formyltransferase, phosphoribosylglycinamide synthetase, phosphoribosylaminoimidazole synthetase)
- GMPS (guanosine monophosphate synthase)
- IMPDH1 (inosine monophosphate dehydrogenase 1)
- IMPDH2 (inosine monophosphate dehydrogenase 2)
- MTHFD2L (methylenetetrahydrofolate dehydrogenase (NADP+ dependent) 2 like)
- PAICS (phosphoribosylaminoimidazole carboxylase and phosphoribosylaminoimidazolesuccinocarboxamide synthase)
- PFAS (phosphoribosylformylglycinamidine synthase)
- PPAT (phosphoribosyl pyrophosphate amidotransferase)
